# BL4516 (ATRX)

Organism: Homo sapiens
Source: Harmonizome dataset NURSA Protein Complexes
Set type: protein complex
Association: protein-protein complex associations by identification of protein in complex recovered using IP-MS
Measurement: protein complex by immuno-precipitation followed by mass spectrometry

Genes (276):
ACTB, ACTBL2, ACTG1, ACTG2, ACTL6A, ALYREF, ANLN, ASPSCR1, ATAD5, ATRX, B3GLCT, C4orf17, CAD, CAMK4, CAPRIN1, CCAR1, CCT2, CCT7, CD2BP2, CDK9, CHERP, CHLSN, CNOT1, COPZ1, CPSF6,
CPSF7, CREBBP, DAXX, DCD, DDX17, DDX23, DDX39A, DDX3Y, DDX42, DDX5, DHX15, DHX9, DIDO1, DMAP1, DNAJC8, DSP, DYNLL2, EBNA1BP2, EEF1A1, EEF1A2, EFTUD2, EIF4A2, EP300, EWSR1, EXOSC10,
EXOSC6, FNBP4, FUBP1, FUS, G3BP1, GOLGA3, GTF2I, GTF3C5, H1-1, H1-3, H2BC10, H4C1, HCFC1, HNRNPA1, HNRNPA2B1, HNRNPH2, HNRNPH3, HNRNPK, HNRNPUL1, HSP90AB1, HSPA1B, HSPA1L, HSPA2, HSPA5, HSPA6,
HSPA8, HSPB1, HSPD1, HYDIN, IK, ILF2, ILF3, KATNAL2, KIF5A, KIF5B, LMNA, LOC391722, LSM2, LSM4, LSM8, LUC7L, LYZ, MAD1L1, MATR3, MKI67, MYH9, MYL12A, MYL12B, MYL6, MYL9,
MYO18A, NAT10, NDRG1, NONO, NOP2, NPM1, NSFL1C, NUCLEOLIN, NUDT21, NUMA1, OTOP1, PAXBP1, PCBP1, PCBP2, PCBP3, PCMTD1, PDCD6, PDS5A, POLDIP3, POLR1C, PPP1CB, PPP1R12A, PRKDC, PRPF3, PRPF31,
PRPF4, PRPF6, PRPF8, PSPC1, PTBP1, RACGAP1, RAVER1, RBM10, RBM14, RBM17, RBM39, RBM6, RBMXL1, RFC2, RFC3, RFC4, RFC5, RIF1, RIPK2, RPL10, RPL10A, RPL11, RPL12, RPL13, RPL13A,
RPL14, RPL15, RPL17P39, RPL18, RPL18A, RPL19, RPL21, RPL22, RPL23, RPL23A, RPL24, RPL26, RPL26L1, RPL27, RPL27A, RPL28, RPL3, RPL30, RPL31, RPL34, RPL37A, RPL38, RPL4, RPL5, RPL6,
RPL7, RPL7A, RPL8, RPL9, RPLP0, RPLP1, RPLP2, RPRD2, RPS10, RPS11, RPS13, RPS14, RPS15, RPS15A, RPS16, RPS17, RPS18, RPS19, RPS2, RPS20, RPS23, RPS24, RPS25, RPS26, RPS28,
RPS3, RPS3A, RPS4X, RPS4Y1, RPS5, RPS6, RPS7, RPS8, RPS9, SART1, SEPTIN2, SEPTIN9, SERBP1, SF1, SF3A1, SF3A2, SF3A3, SF3B1, SF3B2, SF3B3, SF3B4, SF3B5, SF3B6, SFPQ, SFSWAP,
SMARCA5, SMARCC1, SMARCC2, SMARCE1, SMU1, SNRNP200, SNRNP27, SNRNP70, SNRPA, SNRPA1, SNRPB2, SNRPD1, SNRPD2, SNRPD3, SNRPE, SNRPF, SNRPG, SNRPN, SRP14, SRSF7, SSBP3, TAF15, TARDBP, TCOF1, TFIP11,
TOP2A, TOP2B, TRIM21, TRIM39, TRIP13, TUBA1B, TUBA1C, TUBA3E, TUBB, TUBB2A, TUBB4B, TUBB6, U2AF1, U2AF2, U2SURP, UBA52, UFD1, USP3, USP39, VCF1, VCP, VIM, WDR33, YBX1, YLPM1,
ZGPAT
